tartrate utilization iModulon
Salmonella enterica Typhimurium LT2, iModulonDB, dataset core

Category: Uncharacterized
Method: independent component analysis of an RNA expression compendium
Expression variance explained: 0.11%

Member genes:
- STM0330: putative 3-isopropylmalate isomerase (dehydratase), subunit with LeuC [Amino acid transport and metabolism]
- STM0331: putative fumarylacetoacetate (FAA) hydrolase [Secondary metabolites biosynthesis, transport, and catabolism]
- STM0332: putative hydrolase or acyltransferase [Function unknown]
- STM0333: putative LysR family transcriptional regulator [Transcription]
- ybgT (STM0742): putative outer membrane lipoprotein [Function unknown]
- STM2236: putative phage protein [Function unknown]
- STM3356: putative cation transporter [Inorganic ion transport and metabolism]
